Organism: Sus scrofa
Source: Gene Ontology annotations
Aspect: cellular component
Evidence codes: IBA biological aspect of ancestor; IEA electronic annotation; ISS sequence or structural similarity

Genes annotated directly (8):
- SPPL2C (signal peptide peptidase like 2C): is active in, IBA
- SPPL2B (signal peptide peptidase like 2B): is active in, IBA
- CSPG5 (chondroitin sulfate proteoglycan 5): located in, IEA
- SPPL2A (signal peptide peptidase like 2A): is active in, IBA | located in, IEA
- SPPL3 (signal peptide peptidase like 3): is active in, IBA | located in, IEA
- ZDHHC17 (zinc finger DHHC-type palmitoyltransferase 17): located in, IEA
- ZDHHC13 (zinc finger DHHC-type palmitoyltransferase 13): located in, IEA
- ITM2B (integral membrane protein 2B): located in, IEA; ISS

Further genes annotated to more specific terms (36):
AP1S1, COPG2, TMED7, AP1M2, SYNRG, VMA12, DIPK2A, SLC18A3, CLTA, RASSF9, COPB1, KDELR2, AP2B1, COPZ1, SCYL1, AP1M1, COPG1, AP1S3, COPB2, KDELR1, AFTPH, AP1G2, COPE, AP1G1, CLTC,
CLBA1, CLTB, COPA, KDELR3, AP1S2, COPZ2, ARCN1, AP1B1, AP4B1, DAW1, TMED3

GO term: Golgi-associated vesicle membrane
The lipid bilayer surrounding a vesicle associated with the Golgi apparatus.
Identifier: GO:0030660
Parent terms: is a cytoplasmic vesicle membrane; is a bounding membrane of organelle; part of Golgi-associated vesicle
Child terms with annotated genes: trans-Golgi network transport vesicle membrane (18); COPI-coated vesicle membrane (18)
